GO term: cGMP catabolic process
Species: Caenorhabditis elegans
Database: Gene Ontology annotations
Description: The chemical reactions and pathways resulting in the breakdown of cyclic GMP, guanosine 3',5'-phosphate.
Identifier: GO:0046069
Synonyms: cGMP breakdown; cGMP catabolism; cGMP degradation
Parent terms: is a purine ribonucleotide catabolic process; is a cyclic nucleotide catabolic process; is a cGMP metabolic process
Aspect: biological process
Evidence codes: IBA biological aspect of ancestor

Genes annotated directly (1):
- pde-2 (putative 3',5'-cyclic phosphodiesterase pde-2): involved in, IBA
